# MLXIPL (MLX interacting protein like)

Organism: Homo sapiens
Source: TFLink, small-scale evidence

Targets (1):
- TXNIP (thioredoxin interacting protein): inferred by curator [TRRUST]; PMID 23803610, 29087512
